GO term: lipoyl(octanoyl) transferase activity
Species: Xenopus tropicalis
Database: Gene Ontology annotations
Description: Catalysis of the reaction: L-lysyl-[protein] + octanoyl-[ACP] = H+ + holo-[ACP] + N6-octanoyl-L-lysyl-[protein].
Identifier: GO:0033819
Synonyms: lipoate/octanoate transferase activity; lipoyl (octanoyl)-acyl carrier protein:protein transferase activity; lipoyl (octanoyl)-acyl-carrier-protein-protein N-lipoyltransferase activity; octanoyl-acyl carrier protein-protein N-octanoyltransferase activity; octanoyl-acyl-carrier-protein-protein N-octanoyltransferase activity; octanoyl-acyl-carrier-protein:protein N-octanoyltransferase activity
Parent terms: is a acyltransferase activity, transferring groups other than amino-acyl groups; is a catalytic activity, acting on a protein
Aspect: molecular function
Evidence codes: IBA biological aspect of ancestor; IEA electronic annotation; ISS sequence or structural similarity

Genes annotated directly (1):
- lipt2 (lipoyl(octanoyl) transferase 2): enables, IEA; ISS; IBA
